PMC7504480 F1
Homo sapiens, Enrichr library PFOCR Pathways 2023

Study: PMC7504480
Set type: genes read from a pathway figure of a published paper
Resource: https://pfocr.wikipathways.org/

Genes (9):
- HMGB1 (high mobility group box 1)
- IRAK4 (interleukin 1 receptor associated kinase 4)
- IL18 (interleukin 18)
- NEK7 (NIMA related kinase 7)
- IRAK1 (interleukin 1 receptor associated kinase 1)
- TLR4 (toll like receptor 4)
- MYD88 (MYD88 innate immune signal transduction adaptor)
- TRAF6 (TNF receptor associated factor 6)
- NLRP3 (NLR family pyrin domain containing 3)
